# Autoimmune Hemolytic Anemia

Organism: Homo sapiens
Source: Enrichr library GeDiPNet 2023
Set type: genes associated with a disease
Resource: http://gedipnet.bicnirrh.res.in/

Genes (27):
ADA, CASP10, CIITA, CTLA4, FAS, FASLG, FOXP3, IL2RA, IL2RB, LRBA, NBN, NLRP1, PNP, PRKCD, RAG1, RAG2, RASGRP1, RFX5, RFXANK, RFXAP, SLC14A1, STAT1, STAT3, STIM1, TPP2,
TTC7A, ZAP70
